# frontonasal dysplasia

Organism: Rattus norvegicus
Source: Rat Genome Database disease ontology annotations
Evidence codes: ISO sequence orthology

A syndrome that is a cleft in thes nose, a broad nose, wide spaced eyes and a widow's peak.

Genes annotated directly (6):
- Alx1 (ALX homeobox 1): ISO from CTD
- Alx4 (ALX homeobox 4): ISO from CTD
- Alx3 (ALX homeobox 3): ISO from CTD PMID:19409524; ISO from ClinVar PMID:25741868
- Irx5 (iroquois homeobox 5): ISO from CTD PMID:22581230
- Efnb1 (ephrin B1): ISO from CTD PMID:15166289
- Six2 (SIX homeobox 2): ISO from CTD PMID:18570229

Identifier: DOID:0081044
Synonyms: FND; FNM; frontonasal dysplasias; frontonasal malformation; frontorhiny; median facial cleft syndrome
Parent terms: is a syndrome; is a Craniofacial Abnormalities
Child terms with annotated genes: frontonasal dysplasia 1 (1); frontonasal dysplasia 2 (1); frontonasal dysplasia 3 (1)
